ST3GAL4 (Homo sapiens): relations recorded in curated interaction databases

ST3GAL4 interacts with ADPGK (BioGRID) [PMID 33961781]; APEX1 (BioGRID) [PMID 28986522]; ARHGDIA (HPRD) [PMID 16169070]; AVP (IntAct/BioGRID) [PMID 28514442, 33961781]; BPNT2 (BioGRID) [PMID 26186194]; BTN2A2 (BioGRID) [PMID 26186194, 33961781]; C1GALT1C1 (IntAct/BioGRID) [PMID 26186194, 28514442, 33961781]; C1orf54 (BioGRID) [PMID 33961781]; CD8B (HPRD) [PMID 12459555]; CHRNA4 (BioGRID) [PMID 33961781]; CHRNA5 (BioGRID) [PMID 33961781]; CHRNE (BioGRID) [PMID 33961781]; CLSTN3 (BioGRID) [PMID 33961781]; CRP (IntAct/BioGRID) [PMID 28514442, 33961781]; CSGALNACT2 (IntAct/BioGRID) [PMID 26186194, 28514442, 33961781]; DEFA1 (BioGRID) [PMID 33961781]; DEFA1B (BioGRID) [PMID 33961781]; DHFR2 (IntAct/BioGRID) [PMID 26186194, 28514442, 33961781]; EDDM3B (BioGRID) [PMID 33961781]; FAM20C (BioGRID) [PMID 32149426]; FAM3C (IntAct/BioGRID) [PMID 26186194, 28514442, 33961781]; GGT7 (BioGRID) [PMID 33961781]; GPIHBP1 (BioGRID) [PMID 33961781]; HFE (BioGRID) [PMID 33961781]; HNRNPH1 (BioGRID) [PMID 26760575].
ST3GAL4 interacts with IDS (IntAct/BioGRID) [PMID 26186194, 28514442, 33961781]; IL27RA (BioGRID) [PMID 33961781]; IL5RA (BioGRID) [PMID 33961781]; KLRD1 (BioGRID) [PMID 33961781]; LCN6 (BioGRID) [PMID 33961781]; LCN9 (BioGRID) [PMID 33961781]; LRFN3 (IntAct/BioGRID) [PMID 26186194, 28514442, 33961781]; LRP5 (BioGRID) [PMID 33961781]; LRP6 (BioGRID) [PMID 33961781]; MANEAL (IntAct/BioGRID) [PMID 26186194, 28514442, 33961781]; MSMB (BioGRID) [PMID 33961781]; NAAA (BioGRID) [PMID 33961781]; NDUFA4 (BioGRID) [PMID 33961781]; OAF (IntAct/BioGRID) [PMID 26186194, 28514442, 33961781]; PCSK1N (BioGRID) [PMID 26186194, 33961781]; PDGFRA (BioGRID) [PMID 33961781]; PLAUR (IntAct/BioGRID) [PMID 26186194, 28514442, 33961781]; PON2 (BioGRID) [PMID 33961781]; PRXL2A (BioGRID) [PMID 26186194]; PSCA (BioGRID) [PMID 33961781]; PTCH1 (IntAct/BioGRID) [PMID 26186194, 28514442, 33961781]; RMND1 (BioGRID) [PMID 26186194]; RNF123 (BioGRID) [PMID 29676528]; SCGB1C1 (BioGRID) [PMID 33961781]; SCGB2A1 (BioGRID) [PMID 33961781].
ST3GAL4 interacts with SCGB2A2 (BioGRID) [PMID 33961781]; SLC31A1 (BioGRID) [PMID 33961781]; TAS1R2 (BioGRID) [PMID 33961781]; TBC1D15 (IntAct/BioGRID) [PMID 26186194, 28514442]; TGOLN2 (BioGRID) [PMID 35696571]; TMEM25 (BioGRID) [PMID 33961781]; TMX3 (BioGRID) [PMID 33961781]; TRIM25 (BioGRID) [PMID 29117863].